Phenotype: exocytic vesicles present in increased numbers
Species: Schizosaccharomyces pombe
Database: PomBase single-locus phenotype annotations
Description: A physical cellular phenotype observed in the vegetative growth phase of the life cycle in which cells contain more exocytic vesicles than normal.
Identifier: FYPO:0002086
Synonyms: additional exocytic vesicles present; exocytic vesicles present in greater numbers; exocytic vesicles present in increased numbers during vegetative growth; exocytotic vesicles present in increased numbers; extra exocytic vesicles
Parent terms: is a abnormal subcellular component during vegetative growth
Child terms with annotated genes: exocytic vesicles present in increased numbers at cell tip during mitotic interphase (2); exocytic vesicles present in increased numbers at septum during septum assembly (4); enlarged exocytic vesicles present in increased numbers (1)

Genes whose perturbation gives this phenotype (5):
- ypt3 (Rab11 family GTPase Ypt3): ypt3-i5 (unknown, Not assayed or wild type, microscopy) PMID:27082518
- myo52 (myosin type V): myo52delta (deletion, cell growth assay) PMID:11359928
- ypt2 (GTPase Ypt2): ypt2-V20N (amino_acid_mutation, Not assayed or wild type, microscopy) PMID:8298192
- sec3 (exocyst complex subunit Sec3): sec3-913 (amino_acid_mutation, Not assayed or wild type, microscopy) PMID:28765280
- cdc42 (Rho family GTPase Cdc42): cdc42-L160S (amino_acid_mutation, Not assayed or wild type, microscopy) PMID:21899677

Further genes annotated to more specific terms (4):
for3, sec8, spn2, trs120
